Organism: Homo sapiens
Source: CellMarker 2.0
Tissue: Undefined
Condition: Mycosis fungoides

Marker genes (1):
- CD3D (CD3 delta subunit of T-cell receptor complex): experiment (PMID 33968070)

Cell type: T cell, Undefined, Mycosis fungoides
Cell Ontology: CL:0000084
Papers: Single-Cell RNA Sequencing Reveals Tissue Compartment-Specific Plasticity of Mycosis Fungoides Tumor Cells. Frontiers in immunology 2021 (PMID 33968070)
